# STAT5A (signal transducer and activator of transcription 5A)

Organism: Homo sapiens
Source: UniBind robust binding sites
Method: ChIP-seq peaks with a well-placed motif match, within 1000 bases of a transcription start site; from most of the collection's experiments

Genes with a site, most supported first (2642):
SKI, CA6, FBXO6, HNRNPR, ENSG00000289452, CITED4, DMAP1, ENSG00000225632, LOC105378842, AC099063.1, ENSG00000203804, ENSG00000289457, RN7SL473P, MUC1, AIM2, LINC01132, ENSG00000229672, RPL32P23, PRKCQ-AS1, ARID5B, TSPAN14, LDB1, MIR146B, IFITM1, TRIM22,
ZBED5, ZBED5-AS1, SLC35C1, ENSG00000290057, CLNS1A, ENSG00000254699, CCND2, ENSG00000285901, SCAF11, ENSG00000289046, PCED1B-AS1, DDX23, DGKA, IKZF4, PA2G4, USP15, MIR6125, HELB, NUP107, LOC100507250, SOCS2, SOCS2-AS1, PMCH, ENSG00000281344, ENSG00000257221,
SNORD56B, ACYP1, ZC2HC1C, AL137230.1, RASGRP1, TRIM69, MRPL28, CRAMP1, IFT140, SLFN12L, MIR4734, AC006449.6, PSMD3, HEATR6, SOCS3, SOCS3-DT, ACAA2, SCARNA17, ENSG00000252139, ENSG00000267322, BCL2, GNA15-DT, MIR27A, MIR23A, MIR24-2,
ZNF302, SCGB2B2, ENSG00000279329, GSK3A, ENSG00000279539, NUCB1, VRK3, ZNF473, ENSG00000236008, EHBP1, MTHFD2, AUP1, HTRA2, PLEKHB2, WIPF1, HECW2-AS1, PGAP1, ANKRD44, CFLAR, ICOS, SP110, GPCPD1, SNORD17, EDEM2, EYA2,
LINC01270, MORC3, AP000692.2, UFD1, CDC45, NCF4, ENSG00000231467, LOC124906209, LOC105377035, AC096920.1, CISH, MAPKAPK3, ARHGEF3, FOXP1, CD80, PARP14, MRPL3, LOC105374114, BCL6, ENSG00000289331, ENSG00000290021, LPP, LPP-AS2, TLR6, RHOH,
ENSG00000251131, ANXA2R, TMCO6, RNF145, LCP2, CREBRF, DEK, E2F3, CYB5R4, PNRC1, PNRC1-DT, NCOA7, RFC2, SLC26A4, ZC3HAV1, ACTR3C, LRRC61, ENSG00000188707, INTS10, AP3M2, LAPTM4B, MIR7848, NAA35, SPTLC1, TXN,
PIM2, RPL22, MIIP, ENSG00000283234, STX12, AL020997.2, RCC1, SNHG3, NRDC, TCEANC2, TMEM59, MIR4781, PDE4B, PRKACB, LAMTOR5, LAMTOR5-AS1, TARS2, SLC25A44, GPATCH4, NUF2, RGS5, LOC127814295, TADA1, TIPRL, TOR1AIP1,
AL353708.3, RGS16, ENSG00000287989, PITRM1, AL513303.1, HNRNPF, UBE2D1, EGR2, C10orf55, NT5C2, TRUB1, PHRF1, TSSC4, CTR9, SELENOH, ENSG00000254732, OSBP, ENSG00000255139, B3GAT3, TRPT1, NUDT22, VPS51, NEAT1, MALAT1, AP003086.1,
CTSC, LOC101929174, POGLUT3, BUD13, BUD13-DT, ATP5MG, AP001267.1, ENSG00000285827, DDX25, PUS3, ETS1-AS1, ZNF384, ENSG00000289303, C1RL, C1RL-AS1, ETV6, LARP4, ATF7, ATF7-NPFF, ZC3H10, SLC16A7, KRR1, CFAP54, NUP37, PARPBP,
SPRING1, RNFT2, ORAI1, LINC01089, MPHOSPH8, BRCA2, ZAR1L, ENSG00000215483, ENSG00000230710, DGKH, RN7SKP9, GGACT, DCAF11, NRL, IRF9, ENSG00000214900, MIR3173, GLRX5, SNHG10, VRK1, OIP5-AS1, UBR1, POLR2M, ICE2, RORA-AS1,
AAGAB, IQCH, LOXL1-AS1, VPS33B, VPS33B-DT, AC068831.6, ENSG00000284946, AC106028.2, AC106028.4, LINS1, ASB7, LOC124900372, ERCC4, IL4R, AC106739.1, MAZ, AC009133.2, ENSG00000280607, ZNF747, ZNF747-DT, ENSG00000261459, ARMC5, AC026471.1, ZNF267, NLRC5,
E2F4, RNF167, SLC25A11, MPDU1, MPDU1-AS1, TNFAIP1, IFT20, NUFIP2, SSH2, AC023389.1, LASP1, NME1-NME2, NME1, MSI2, SUPT4H1, PRR29, MIR6080, LOC112268198, AC127496.5, DUS1L, CYBC1, AC132938.6, YES1, IMPACT, TAF4B,
SLC25A23, ICAM1, SLC44A2, DNAJB1, TPM4, MYO9B, HAUS8, SLC5A5, SLC25A42, ZNF181, AC020910.5, ZNF570, ZNF569, ENSG00000288919, ZNF546, ZNF45, FLT3LG, ENSG00000273189, JOSD2, CNOT3, PPP1R12C, AC010327.8, NOL10, RN7SL832P, EIF2B4,
SNX17, SLC30A6, SLC30A6-DT, TTC27, SRSF7, GEMIN6, DHX57, MORN2, Y_RNA, ARHGAP25, TPRKB, TMSB10, ENSG00000288960, ORC4, MBD5, STK17B, GTF3C3, CASP8, CTLA4, DOCK10, ENSG00000289157, IDH3B, ENSG00000228293, NXT1, ENSG00000234832,
BCL2L1, ROMO1, NFS1, TOP1, LOC100131496, AP001046.1, LINC01679, MED15, CABIN1, OSM, APOL6, ENSG00000225720, LOC101927202, BRD1, DLEC1, ENSG00000288703, TMF1, PARP15, PLSCR1, GPR171, RNA5SP146, AC092944.1, IFT80, SMC4, RTP4,
LINC02265, AFG2A, NUDT6, C4orf33, ELF2, ENSG00000288785, MGST2, RPS3A, IRF2, IRF2-DT, AC099343.4, ANXA2R-AS1, KIF2A, ENSG00000288643, MTX3, AC123595.1, AC123595.2, CDKL3, JADE2, MFAP3, FAM114A2, TSPAN17, RIPK1, ENSG00000272277, CDKAL1,
ZSCAN23, ZNF311, DHX16, LTA, ENSG00000289406, LTB, NCR3, PSMB8-AS1, PSMB8, PSMB9, CEP162, PRDM1, CEP85L, AL583803.1, HIVEP2, UTRN, LOC124901426, DCPH1, RMND1, GPR146, HYCC1, SEC61G, SEC61G-DT, TMEM248, ENSG00000289059,
SAMD9L, SDHAF3, STMP1, RNU6-797P, GSTK1, ENTPD4, ENSG00000253390, UBXN8, POFUT3, NUDCD1, ENY2, EIF3H, UTP23, TMEM71, DENND3-AS1, MINCR, KLF9, ABHD17B, C9orf85, ENSG00000289123, CT70, ENSG00000259953, UCK1, SURF1, SURF2,
NPDC1, AC232271.1, AL158055.1, AC233976.1, RLIM, ENSG00000225880, LINC01128, ENSG00000230021, AURKAIP1, MRPL20, AL590822.1, MORN1, RER1, LRRC47, CEP104, DFFB, ACOT7, AL031848.2, CAMTA1, ENSG00000237436, TNFRSF1B, MIR7846, AC254633.1, FHAD1-AS1, ENSG00000291077,
CPLANE2, TMCO4, UBXN10, PLA2G2C, DDOST, ASAP3, RCAN3, SRRM1, RUNX3, SYF2, AL031432.4, ENSG00000284657, STMN1, MIR3917, ZNF593, C1orf232, RPS6KA1, PIGV, AL353622.2, ENSG00000277916, KHDRBS1, S100PBP, YARS1, ZMYM4, NCDN,
KIAA0319L, MEAF6, SNIP1, YRDC, C1orf122, INPP5B, MACF1, CAP1, RIMS3, MIR30E, PPIH, KDM4A, ENSG00000284989, SLC6A9, LOC107984948, RNU5F-1, KIF2C, PLK3, BTBD19, UROD, HECTD3, MMACHC, CCDC163, TMEM69, MOB3C,
GPX7, CPT2, YIPF1, ANKRD13C, ANKRD13C-DT, ENSG00000233008, SYDE2, DDAH1, HS2ST1, SELENOF, GBP3, GBP4, AC099063.4, ZNF644, TGFBR3, MTF2, TMED5, CCDC18, RPL36AP11, DPYD, AGL, SLC71A1, ENSG00000288826, TRMT13, SASS6,
S1PR1, CLCC1, AL356488.2, SCARNA2, PSRC1, PSMA5, RNU6-151P, KRT18P57, RSBN1, AL137856.1, PTPN22, BCL2L15, SIKE1, ATP1A1, WARS2, WARS2-AS1, NBPF8, TXNIP, HJV, SF3B4, KRT8P28, S100A4, SLC27A3, ADAR, SHC1,
CKS1B, MIR4258, MTX1, SCAMP3, GON4L, SYT11, RIT1, LAMTOR2, UBQLN4, LMNA, TMEM79, SMG5, ENSG00000289593, AL590666.3, PRCC, FCRL1, IFI16, COPA, NCSTN, VANGL2, SLAMF1, AL831711.1, TMCO1, ENSG00000224358, FIRRM,
METTL18, SCYL3, KIFAP3, PRRC2C, METTL13, DARS2, CENPL, ZBTB37, GAS5, CACYBP, LOC105371622, SOAT1, MR1, AL355482.2, LINC01686, RGL1, ARPC5, TSEN15, EDEM3, SWT1, TRMT1L, IVNS1ABP, ENSG00000273004, AL136987.1, CFH,
ENSG00000289697, DENND1B, DDX59, DDX59-AS1, CSRP1, CSRP1-AS1, RABIF, ENSG00000288925, SNRPE, RBBP5, RAB29, AC119673.1, EIF2D, ENSG00000271680, ENSG00000203709, UTP25, TRAF5, DTL, INTS7, AC092803.1, AC092803.4, RPS6KC1, RAB3GAP2, BROX, TMEM63A,
H3-3A, ENSG00000272562, TRIM11, AL139288.1, TRIM17, TARBP1, RBM34, ENSG00000289114, ARID4B, GGPS1, TBCE, ENSG00000229291, HEATR1, CHRM3-AS2, AL359764.2, SDCCAG8, CEP170, ZBTB18, DESI2, DRC8, ENSG00000272195, ENSG00000233021, ENSG00000289994, AKR1E2, IL15RA,
LINC02649, SFMBT2, CELF2-AS1, USP6NL, CDC123, NUDT5, MIR4293, MEIG1, FAM171A1, MINDY3, RSU1, LOC105376435, NSUN6, MLLT10, KIAA1217, PRTFDC1, ENSG00000285859, PDSS1, SELENOOLP, ENSG00000279212, ABI1, ACBD5, AL160291.1, MAP3K8, ENSG00000289874,
LOC105376478, ENSG00000289898, KIF5B, ZNF37BP, ENSG00000230555, ZNF22-AS1, ZNF22, SGMS1, ENSG00000226200, ANK3, JMJD1C, JMJD1C-AS1, AL133551.1, DDX50, VPS26A, DNAJB12, DNAJC9, DNAJC9-AS1, USP54, NDST2, ENSG00000272916, ANXA11, ENSG00000226659, IFIT1, FGFBP3,
FGFBP3-AS1, KIF11, FRA10AC1, PLCE1, SORBS1, ENTPD1-AS1, FRAT1, R3HCC1L, HPS1, HPS1-AS1, ENSG00000289758, COX15, CUTC, ENSG00000285932, POLL, DPCD, ARMH3, TIAL1, LINC02641, LINC01163, C10orf143, CFAP46, NLRP6, RNH1, IRF7,
CHID1, KCNQ1OT1, CARS1, AC108448.3, NUP98, PGAP2, FHIP1B, CNGA4, SMPD1, RRP8, ILK, AC091564.2, TAF10, TPP1, AC091564.6, MRPL17, ENSG00000291143, EIF3F, TMEM41B, ZNF143, ZNF143-AS1, SBF2-AS1, AMPD3, MICAL2, C11orf58,
PRMT3, FANCF, SVIP, AC006299.1, EIF3M, ENSG00000241255, CD59, PRR5L, AGBL2, TIMM10, SERPING1, MED19, TMX2, TMX2-CTNND1, LPXN, ZFP91, ENSG00000255073, FAM111A, TKFC, DDB1, TUT1, ENSG00000255508, TTC9C, HNRNPUL2, HNRNPUL2-BSCL2,
WDR74, RNU2-2, SLC3A2, SNHG1, SNORD25, SNORD27, SNORD26, PRDX5, TRMT112, ZNHIT2, AP003068.3, ENSG00000278952, PCNX3, CFL1, FOSL1, AP001107.3, DPP3, ENSG00000255517, KDM2A, AP001885.2, TMEM134, ALDH3B1, LAMTOR1, EMSY, EMSY-DT,
AP001189.5, ALG8, KCTD21-AS1, NARS2, HIKESHI, LOC124900309, CHORDC1, ENSG00000280367, MED17, MRE11, ANKRD49, C11orf97, CWC15, KDM4D, BIRC2, ENSG00000288833, TMEM123, TMEM123-DT, CASP4, LINC02762, ZBTB16, ENSG00000289230, RBM7, C11orf71, ENSG00000255663,
REXO2, PCSK7, CD3E, ENSG00000254428, ENSG00000254909, RPS25, TRAPPC4, ENSG00000283704, DPAGT1, ENSG00000289124, ENSG00000289391, ENSG00000271022, ENSG00000254572, MIR4493, VWA5A, SPA17, SIAE, STT3A, ENSG00000149557, ENSG00000289398, ENSG00000289093, ENSG00000288975, ZBTB44, ENSG00000279711, ACAD8,
THYN1, GLB1L3, ENSG00000289399, KDM5A, CCDC77, NINJ2, ENSG00000151067, TEX52, ENSG00000272921, TAPBPL, CD27-AS1, COPS7A, AC125494.3, ENSG00000288814, ATN1, LPCAT3, C3AR1, LOC105369728, ENSG00000291107, KLRD1, STYK1, LINC02366, BCL2L14, CREBL2, AC008115.1,
FAM234B, EMP1, PLBD1-AS2, ARHGDIB, AEBP2, ENSG00000256774, ETNK1, ETNK1-DT, DNAI7, ETFRF1, ITPR2, TM7SF3, STK38L, IPO8, AC012673.1, CAPRIN2, LINC00941, AC010198.1, RPLP2P4, ALG10B, PUS7L, IRAK4, ARID2, ENSG00000289229, HDAC7,
ASB8, CCNT1, RACGAP1, ACVR1B, ENSG00000257808, CSAD, ZNF740, ESPL1, MYG1, MYG1-AS1, PRR13, ENSG00000257379, COPZ1, PDE1B, CD63, CD63-AS1, ORMDL2, SARNP, MYL6B, SMARCC2, AC073896.4, NABP2, PAN2, SPRYD4, NACA,
SHMT2, AC137834.2, MON2, RASSF3, RASSF3-AS1, ENSG00000251301, GLIPR1, NAP1L1, DCN, UBE2N, MRPL42, CRADD, NR2C1, CDK17, APAF1, IKBIP, GNPTAB, ASCL1, TCP11L2, ENSG00000258072, CORO1C, FAM222A, GPN3, FAM216A, SH2B3,
SDSL, AC131238.1, BICDL1, COX6A1, ENSG00000111780, ANAPC5, B3GNT4, CLIP1, ENSG00000289831, ZCCHC8, AC127002.2, OGFOD2, ABCB9, ENSG00000256028, RILPL2, SLC15A4, AC138466.1, LINC02361, PGAM5, ZNF84, ZNF84-DT, ZNF140, LINC00415, LNX2, ENSG00000186184,
SLC7A1, ALOX5AP, N4BP2L1, N4BP2L2, SUGT1P3, MTRF1, EPSTI1, DNAJC15, TPT1, ENSG00000170919, AL138963.4, SLC25A30, ENSG00000251015, ESD, KPNA3, AL136301.1, TRIM13, MIR3613, ENSG00000277752, WDFY2, NEK3, SUGT1, SUGT1-DT, KLF12, UCHL3,
ENSG00000261553, NDFIP2, NDFIP2-AS1, GPR180, HMGB3P4, TMTC4, ENSG00000289594, FGF14, ARGLU1, ENSG00000272274, ING1, CHD8, TRDV1, TRAJ38, TRAJ37, PRMT5, PRMT5-DT, PSMB5, ACIN1, C14orf119, AP1G2, RNF31, PSME2, ENSG00000259529, SDR39U1,
ENSG00000258744, HECTD1, HEATR5A, HEATR5A-DT, BAZ1A-AS1, PSMA6, NFKBIA, KLHL28, TOGARAM1, RN7SL2, AL627171.1, ENSG00000282885, DMAC2L, GNG2, ENSG00000261208, ERO1A, PSMC6, STYX, CDKN3, ENSG00000285774, GCH1, DLGAP5, AP5M1, EXOC5, ARID4A,
PSMA3-AS1, HIF1A, ENSG00000258777, AL355076.2, ENSG00000289626, SUSD6, AC004828.1, ZNF410, TMED10, AL691403.2, TGFB3, IFT43, AC007686.3, CIPC, ENSG00000259164, POMT2, GSTZ1, NRDE2, GPR68, BTBD7, UNC79, LINC02325, LINC02914, HSP90AA1, ANKRD9,
EIF5, ENSG00000291313, ATP5MJ, ZBTB42, IGHV1-3, IGHV1-17, IGHVIII-26-1, IGHV4-34, IGHV1-58, IGHV4-80, ARHGAP11B-DT, ARHGAP11B, THBS1, BUB1B, ANKRD63, RPUSD2, SPINT1, SPINT1-AS1, MGA, TMEM87A, GANC, ZNF106, HAUS2, LRRC57, ENSG00000285942,
TTBK2, CEP152, ENSG00000259700, DTWD1, FAM227B, ATP8B4, TRPM7, LOC128092252, ENSG00000273674, TMOD3, MAPK6, LEO1, RAB27A, AC018926.2, CCNB2, GTF2A2, ANXA2, SNX1, CIAO2A, OAZ2, MTFMT, RNU5A-1, AC011939.2, DENND4A, SNAPC5,
MIR4512, RNU6-1, RPLP1, ENSG00000245750, ENSG00000261423, MAN2C1, ENSG00000260274, IDH3A, CTSH, RASGRF1, MTHFS, AC015871.7, SNHG21, AC105339.6, C15orf40, ENSG00000260608, ENSG00000288850, BTBD1, MIR4515, ZSCAN2, ENSG00000176700, ENSG00000291159, ZNF592, ENSG00000285667, ENSG00000291212,
AKAP13, MIR7706, HAPLN3, FANCI, AP3S2, GDPGP1, CIB1, ENSG00000284626, IQGAP1, AC124248.2, RN7SL363P, MAN2A2, PRC1, SNRPA1, SNRPA1-DT, AXIN1, PIGQ, ENSG00000282907, UNKL, UQCC4, RPS2, ENSG00000255198, ENSG00000255513, SNORA78, TBL3,
ENSG00000277602, PRSS27, ELOB, AC092117.1, FLYWCH2, ZNF200, LINC00921, ENSG00000290183, TRAP1, SOCS1, LITAF, SNN, RSL1D1, ENSG00000263307, SNX29, NPIPB2, MIR193BHG, PARN, RRN3, ENSG00000260735, KNOP1, IQCK, MOSMO, AC092119.3, EEF2K,
COG7, LOC124903667, UBFD1, EARS2, ZKSCAN2, ZKSCAN2-DT, ATXN2L, AC145285.3, PAGR1, CDIPT, CDIPTOSP, AC120114.2, LOC112694756, TBX6, CD2BP2, ENSG00000260219, ITGAL, SRCAP, PHKG2, ENSG00000280211, FBXL19, FBXL19-AS1, HSD3B7, ZNF668, ZNF646,
ITGAX, AC074050.2, CLUHP3, VPS35, ABCC11, LOC105371240, MT2A, MT1H, MT1IP, NUP93, NUP93-DT, AC012181.2, GINS3, AC009118.2, CBFB, TRADD, FBXL8, FHOD1, ATP6V0D1, ATP6V0D1-DT, ACD, PARD6A, GFOD2, EDC4, AC020978.4,
SNTB2, TERF2, NOB1, ST3GAL2, IST1, AC009053.2, PDPR2P, MLKL, AC099508.1, ZFP1, KARS1, ENSG00000166848, ENSG00000287194, WWOX, AC027279.1, CMC2, CENPN, ENSG00000286221, MBTPS1, ENSG00000260018, KLHL36, COX4I1, EMC8, IRF8, ZCCHC14,
APRT, AC135782.3, ZNF276, GLOD4, MRM3, TIMM22, CRK, INPP5K, PITPNA-AS1, WDR81, MIR22HG, TSR1, ENSG00000289388, MNT, RAP1GAP2, MED11, AC091153.4, ZNF232, ZNF232-AS1, PHF23, EIF5A, CHRNB1, ZBTB4, ENSG00000181222, DNAH2,
CNTROB, TRAPPC1, PER1, TMEM107, ENSG00000266824, CTC1, NDEL1, ELAC2, COX10, COX10-DT, TRPV2, AC093484.2, ENSG00000278864, AC107982.2, B9D1, AC124066.1, MAPK7, SPECC1, BLTP2, SUPT6H, SDF2, TRAF4, NSRP1, AC104984.2, hsa-mir-423,
MIR423, MIR3184, ATAD5, ENSG00000277511, RFFL, SLFN5, AC022916.1, ENSG00000289211, PEX12, PSMB3, CWC25, MIR4727, RPL23, SNORA21, CDK12, LOC105371773, KRTAP16-1, ODAD4, CNP, MLX, TUBG1, RETREG3, BECN1, PSME3, MIR6781,
RPL27, IFI35, BRCA1, NBR1, ENSG00000267002, LOC124904138, DHX8, MEOX1, TMEM101, G6PC3, NMT1, DCAKD, MAP3K14, GOSR2, ENSG00000261886, ENSG00000262633, EFCAB13, ENSG00000263293, ITGA3, PICART1, PDK2, LRRC59, LUC7L3, TOB1, TOB1-AS1,
ENSG00000290039, TRIM37, LOC124904039, LOC100996660, AC025048.7, AC025048.1, USP32, MED13, ENSG00000289293, ENSG00000270587, CCDC47, DDX42, SNORD104, SNHG25, SNORA50C, ENSG00000281311, TEX2, DDX5, HELZ, ENSG00000266473, NOL11, SLC16A6, ARSG, RPL38, FDXR,
ATP5PD, KCTD2, ENSG00000228007, AC087289.5, FBF1, UBALD2, LOC105274304, JMJD6, METTL23, MFSD11, SRSF2, MIR636, SEC14L1, CYTH1, NDC80, METTL4, MYL12B, MYL12-AS1, AP002478.2, AP005899.1, MPPE1, AP001269.4, LDLRAD4, ABHD3, NPC1,
TTC39C, TTC39C-AS1, TRAPPC8, ZNF24, EPG5, ENSG00000267764, AC044840.1, MBD1, LOC124900406, LMAN1, ZCCHC2, KDSR, KDSR-DT, TMX3, ZNF407, ZNF407-AS1, TSHZ1, ZNF236, ZNF236-DT, SLC66A2, FSTL3, MED16, RNU6-9, ARID3A, ARHGAP45,
SBNO2, CIRBP, GADD45B, ENSG00000288906, DOHH, DPP9, CATSPERD, LONP1, NDUFA11, VMAC, ENSG00000267314, ENSG00000267740, CLPP, AC011491.3, ALKBH7, MAP2K7, AC010336.1, ENSG00000167774, RPS28, NDUFA7, ZNF317, AC011511.3, CDKN2D, ENSG00000257355, ZNF878,
DHPS, ENSG00000285589, RTBDN, ENSG00000141858, ASF1B, ADGRL1-AS1, NDUFB7, DDA1, MVB12A, AC010319.3, IFI30, RAB3A, AC005759.1, SSBP4, ZNF507, LSR, FFAR1, FFAR3, RBM42, ZBTB32, SDHAF1, ZNF790, ZNF345, ENSG00000291239, ZNF829,
ZNF568, ZNF420, AC010632.1, ZNF585A, ZNF875, RINL, LGALS17A, LEUTX, DYRK1B, PSMC4, RAB4B, ENSG00000171570, ZNF574, ENSG00000289115, CEACAM1, ZNF155, ZNF226, AC138470.2, ZNF235, TOMM40, ENSG00000267282, OPA3, SYMPK, PRKD2, SLC1A5,
NAPA, NOP53, CARD8, CARD8-AS1, ODAD1, GRWD1, DBP, SEC1P, NR1H2, AC011473.2, CTU1, SIGLEC17P, CD33, SIGLEC12, ZNF613, ZNF880, ZNF578, AC010332.3, ZNF160, ZNF331, NDUFA3, OSCAR, RPS9, AC245052.1, LENG9,
ENSG00000243494, HSPBP1, KMT5C, AC020922.4, RPL28, ZNF581, CCDC106, U2AF2, ZNF444, ZNF460, ZNF460-AS1, ZNF749, ZNF417, ENSG00000269476, ZSCAN22, LOC105372480, RPS5, MIR4754, MZF1, RPL23AP79, RPS7, LOC124907726, RSAD2, CMPK2, AC017076.1,
ENSG00000230515, LINC01871, ENSG00000236790, ITGB1BP1, CPSF3, IAH1, YWHAQ, TAF1B, HPCAL1, LOC101929691, SMC6, GEN1, TTC32, ENSG00000271991, OST4, SLC5A6, ATRAID, NRBP1, YIPF4, RASGRP3, NDUFAF7, CEBPZ, ENSG00000235848, SOS1, EML4,
EML4-AS1, MTA3, PREPL, CAMKMT, CALM2, ENSG00000273269, ERLEC1, ENSG00000115239, CIMIP6, RTN4, CFAP36, PPP4R3B-DT, PPP4R3B, VRK2, AC068193.1, AHSA2P, LOC107985767, ENSG00000289855, ENSG00000288986, RAB1A, ENSG00000232046, PPP3R1, AC017083.1, PPP3R1-AS1, SNRNP27,
NAGK, AC007881.3, ZNF638, SFXN5, CCT7, FBXO41, POLE4, SUCLG1, ENSG00000289076, ENSG00000290085, EIF2AK3, EIF2AK3-DT, LOC105373496, ARID5A, COX5B, MITD1, MRPL30, RPL31, AC016738.1, CNOT11, IL18R1, IL18RAP, TSLIG2, ENSG00000272994, UXS1,
BUB1, LOC105373554, ACOXL-AS1, RN7SL297P, ENSG00000287165, WASH2P, ACTR3, AC110769.2, RALB, IWS1, SFT2D3, LCT-AS1, DARS1, DARS1-AS1, CXCR4, ARHGAP15, RBM43, NMI, STAM2, AC079790.2, NOSTRIN, ERICH2, ENSG00000234350, MAP3K20, CIRSR,
SCRN3, GPR155, ENSG00000226853, HNRNPA3, AC079305.3, MIR4444-1, FKBP7, ZC3H15, HIBCH, NAB1, AC006460.2, NABP1, ENSG00000288900, LINC01825, SLC39A10, DNAH7, CCDC150, ENSG00000282836, COQ10B, HSPE1, HSPD1, HSPE1-MOB4, SGO2, NIF3L1, PPIL3,
SCYL2P1, ALS2, FZD7, AC069148.1, ZDBF2, FASTKD2, MDH1B, PIKFYVE, IKZF2, SPAG16, ENSG00000196096, ENSG00000233143, AAMP, PNKD, ZFAND2B, TUBA4A, TUBA4B, STK11IP, LOC105373888, AC012070.1, CAB39, ENSG00000235013, DIS3L2, EIF4E2, TIGD1,
MIR5001, INPP5D, SCLY, MTERF4, ENSG00000289253, ENSG00000233806, RBCK1, SDCBP2, SDCBP2-AS1, FKBP1A, ENSG00000274322, MIR6869, DDRGK1, RASSF2, TMX4, ENSG00000229766, MKKS, CFAP61, CRNKL1, XRN2, AL117332.1, LINC01431, ABHD12, GINS1, ENSG00000227195,
MIR663A, TTLL9, ASXL1, C20orf203, CHMP4B, ZNF341-AS1, DYNLRB1, PIGU, ACSS2, MYH7B, GSS, MMP24OS, RBM39, ENSG00000289872, SCAND1, MANBAL, ACTR5, RN7SL116P, DHX35, ENSG00000261431, AL023803.3, SRSF6, ENSG00000288000, FITM2, SERINC3,
ADA, STK4, WFDC5, RNU6ATAC38P, PCIF1, AL162458.1, ZNF334, TP53RK, ENSG00000271784, B4GALT5, AL161937.1, LINC01275, CASS4, RAE1, VAPB, LINC01711, RPS21, RPS21-DT, GATA5, DIDO1, ENSG00000272259, PTK6, HELZ2, MIR6813, HSPA13,
LOC105372738, MIR155HG, ATP5PF, GABPA, CCT8, URB1, ENSG00000256073, IFNAR2, IFNAR2-IL10RB, ENSG00000223799, IL10RB, TMEM50B, GART, SON, ENSG00000237945, ENSG00000159216, SETD4, RNU6-696P, DYRK1A, AP001437.1, AP001437.2, ENSG00000205622, BACE2, MIR3197, MX1,
UBASH3A, SLC37A1, AP001628.2, TRAPPC10, TRPM2, UBE2G2, ENSG00000236519, POFUT2, ENSG00000223768, AL133493.2, IL17RA, ADA2, USP18, ESS2, HIRA, MRPL40, TRMT2A, RANBP1, ZNF74, YDJC, SDF2L1, ENSG00000211682, IGLC6, GUSBP11, ENSG00000290440,
ZNF70, SPECC1L, SPECC1L-ADORA2A, SNRPD3, GUCD1, GGT1, THOC5, RPL36P17, LIF, LIF-AS2, DRG1, EIF4ENIF1, AL096701.4, RTCB, MYH9, IL2RB, C1QTNF6, RAC2, MAFF, ENSG00000291015, KDELR3, RPL3, SNORD43, MIEF1, GRAP2,
MRTFA, RBX1, RANGAP1, SMC1B, RIBC2, CDPF1, ENSG00000289858, TRMU, TBC1D22A, ENSG00000226954, LOC105377205, ZBED4, BX539320.1, TRABD, AL022328.3, DENND6B, SYCE3, EGOT, ENSG00000275981, BHLHE40, BHLHE40-AS1, TSEN2, MKRN2, CHCHD4, TMEM43,
ANKRD28, PLCL2, TBC1D5, GPD1L, LRRFIP2, ENSG00000290046, ENSG00000236411, MYD88, XYLB, ZNF445, ZNF852, ENSG00000186448, ENSG00000233509, ENSG00000236869, KIAA1143, KIF15, LZTFL1, CCR2, NBEAL2, SETD2, KIF9, KLHL18, ELP6, CDC25A, SLC25A20,
DALRD3, CCDC71, USP4, RHOA, TCTA, ENSG00000290318, NICN1, ENSG00000283189, GMPPB, LINC03143, DCAF1, RPL29, SPATA12, ENSG00000174840, AC092418.2, PSMD6, ARL6IP5, ENSG00000270562, CGGBP1, C3orf38, EPHA3, CPOX, DCBLD2, AC091212.1, ENSG00000184220,
TFG, NFKBIZ, IFT57, HHLA2, DIMT1P1, BTLA, GTPBP8, AC074044.1, B4GALT4, ARHGAP31-AS1, TMEM39A, POGLUT1, TIMMDC1, ENSG00000272662, GOLGB1, ENSG00000288868, CD86, PARP9, DTX3L, CCDC14, KALRN, CHCHD6, SEC61A1, RPN1, RAB7A,
ISY1, ISY1-RAB43, ENSG00000288996, TOPBP1, ENSG00000291042, STAG1, STAG1-DT, MRPS22, U2SURP, U2SURP-AS1, SERP1, EIF2A, LOC101928105, LOC102724289, TERC, Telomerase-vert, MYNN, EIF5A2, AC061708.1, LOC102724479, TBL1XR1, MFN1, DCUN1D1, MCCC1, KLHL6,
ABCF3, EIF4G1, POLR2H, EIF4A2, SNORD2, AC112907.3, MCF2L2P1, ENSG00000289971, IL1RAP, OPA1, EEF1A1P23, ENSG00000231770, LSG1, LINC01972, LINC01968, ENSG00000260261, RNF168, ENSG00000226435, ENSG00000291192, ENSG00000273179, SH3BP2, KIAA0232, TBC1D14, AC097382.3, GRPEL1,
ENSG00000283219, ZCCHC4, SMIM20, TBC1D1, TLR1, CORIN-AS1, CEP135, EXOC1-AS1, AASDH, ENSG00000269921, CENPC, UTP3, BMP3, HNRNPD, ENSG00000272677, LIN54, HERC3, TIGD2, BMPR1B, STPG2, RAP1GDS1, ENSG00000214559, ENSG00000289532, LAMTOR3, SLC39A8,
ENSG00000248161, AC004053.1, LEF1, LEF1-AS1, RPL34, RPL34-DT, CAMK2D, ENSG00000250272, GTF2IP12, ENSG00000291203, ENSG00000271302, BBS7, BBS7-DT, MFSD8, ABHD18, JADE1, NOCT, NDUFC1, NAA15, ENSG00000151611, DDX60, ENSG00000198948, SAP30, SAP30-DT, WDR17,
SPCS3, SPCS3-AS1, ENSG00000289149, LRP2BP, ANKRD37, FRG1, FRG1-DT, ENSG00000248925, PDCD6, PDCD6-AHRR, EXOC3, ENSG00000221990, BRD9, TRIP13, LOC124900931, TENT4A, GOLPH3, ENSG00000272086, MTMR12, SUB1, TARS1, ENSG00000249572, DNAJC21, IL7R, NIPBL,
NIPBL-DT, LOC124900196, AC008875.3, AC008875.1, ENSG00000177738, PAIP1, EMB, SNX18, GZMOP, GPBP1, PDE4D, PDE4D-AS1, IPO11, ADAMTS6, PIK3R1, ENSG00000248884, AK6, RAD17, TAF9, RN7SL616P, CERT1, POLK, ARSB, RASA1, CCNH,
ENSG00000285190, CETN3, CETN3-AS1, SLF1, KIAA0825, AC025766.1, LNPEP, RN7SKP62, GIN1, PPIP5K2, FBXL17, ENSG00000286503, DCP2, PGGT1B, AC008494.3, CCDC112, TNFAIP8, LMNB1, LMNB1-DT, ENSG00000197536, ENSG00000283782, IRF1, TH2LCRR, GDF9, UQCRQ,
ZCCHC10, ENSG00000287054, UBE2B, ENSG00000273345, MZB1, SMIM33, AC008438.2, TAF7, ENSG00000288095, SPRY4, LINC01844, NR3C1, ENSG00000249881, LARS1, RBM27, RBM27-POU4F3, TCERG1, PCYOX1L, CSNK1A1, DCTN4, FAT2, CNOT8, FAXDC2, HAVCR2, MED7,
LINC01845, LOC100128059, NPM1, MIR3912, NOP16, HIGD2A, HNRNPAB, PHYKPL, ZNF354A, RUFY1, HNRNPH1, CANX, SQSTM1, TRIM7, DUSP22, ENSG00000287265, AL357054.4, WRNIP1, SERPINB1, BPHL, ECI2, ECI2-DT, AL136309.4, RIOK1, CAGE1,
SLC35B3, ENSG00000285219, MAK, NOL7, ENSG00000261071, RANBP9, NUP153, ENSG00000272269, TDP2, ACOT13, CMAHP, ENSG00000219682, TRIM38, H4C3, H2AC6, H2BC4, ENSG00000291336, H1-4, ENSG00000291338, H2BC8, H2AC8, H2BC9, H3C7, ZNF184, AL021918.5,
ZNF165, AL121944.1, ENSG00000226314, ZSCAN31, ENSG00000289467, ENSG00000290051, ZSCAN12, TRIM15, LINC02569, ATAT1, PPP1R18, MDC1, TUBB, FLOT1, ENSG00000272273, NEU1, TAP1, PFDN6, WDR46, MIR6834, DAXX, CUTA, SMIM29, SMIM29-AS1, ANKS1A,
TCP11, DEF6, FKBP5, MAPK13, ETV7, ENSG00000224666, C6orf89, TREML2, ANKRD66, AL359458.1, TMEM14A, ENSG00000219163, GCLC, CGAS, CDC50A, TMEM30A-DT, TENT5A, SNX14, SNHG5, ENSG00000111850, ATG5, CDK19, GTF3C6, KPNA5, HDDC2,
ECHDC1, THEMIS, PTPRK, ENSG00000289190, AL355581.1, MIR3662, BCLAF1, LOC124901408, MAP7, IFNGR1, ENSG00000230533, HEBP2, ENSG00000215878, RPS3AP23, VTA1, NMBR, STX11, SHPRH, LATS1, LOC645967, MTHFD1L, SYNE1, MTRF1L, TFB1M, LINC02901,
RSPH3, TAGAP-AS1, SFT2D1, LOC100289495, RPS6KA2, CCR6, FAM120B, PDCD2, GPER1, IQCE, AP5Z1, ZNF890P, AC006483.2, ENSG00000235944, ENSG00000291099, USP42, FAM220A, SMIM10L3, RPA3, UMAD1, ENSG00000283549, ENSG00000236318, SP4, ENSG00000290069, MTURN,
LOC105375216, RP9P, MATCAP2, ENSG00000290065, C7orf25, PSMA2, MRPL32, ENSG00000256646, COA1, OGDH, CCM2, LOC100129276, LANCL2, ENSG00000272693, LINC03006, LINC00174, LINC03011, TYW1, NSUN5, ENSG00000242073, POM121C, POR, MIR4651, STYXL1, MDH2,
CCDC146, ENSG00000214439, ENSG00000291121, ANKIB1, KRIT1, ENSG00000285953, ENSG00000289027, COL1A2-AS1, CCZ1P1, ZNF3, TRAPPC14, ZCWPW1, MEPCE, AGFG2, MOSPD3, GNB2, FBXL13, ARMC10, DNAJC2, PSMC2, SRPK2, NAMPT, NAMPT-AS1, CCDC71L, DNAJB9,
THAP5, LINC01392, LSM8, POT1, ENSG00000224897, ZNF800, SND1, ENSG00000240790, IMPDH1, ATP6V1F, FLNC-AS1, TMEM209, SSMEM1, LINC-PINT, CHCHD3, RNU6-92P, SLC35B4, ENSG00000273297, AKR1B1, BPGM, AGBL3, LOC124900246, IFT56, FMC1, FMC1-LUC7L2,
MRPS33, TPK1, EZH2, PDIA4, ZNF212, ZNF767P, ZNF862, GIMAP6, EIF2AP3, GIMAP2, PRKAG2, ENSG00000239911, ZNF596, ENSG00000223508, AC004908.2, CLDN23, PPP1R3B, NEIL2, CTSB, AC011586.1, DMTN, PEBP4-AS1, BNIP3L, SDAD1P1, TRIM35,
PTK2B, CLU, ELP3, ZNF395, MAK16, NSD3, AC087623.2, ADAM9, TM2D2, AC103724.3, VDAC3, THAP1, ENSG00000286837, RB1CC1, ENSG00000288818, ATP6V1H, MRPL15, TGS1, TMEM68, RRS1, RRS1-DT, VCPIP1, C8orf44-SGK3, RPS3AP32, CRISPLD1,
LOC105375924, FABP5, ENSG00000254027, E2F5, ENSG00000260493, CA13, ENSG00000258256, RIPK2, PARAIL, NBN, PDP1, MIR378D2HG, MIR378D2, NDUFAF6, AC068189.1, NIPAL2, VPS13B, VPS13B-DT, ENSG00000202360, ENSG00000253669, SLC25A32, DCAF13, EIF3E, EMC2, DSCC1,
ZHX2, AC016405.2, ENSG00000272384, C8orf76, NTAQ1, ATAD2, LINC00861, NDRG1, ENSG00000280326, PTP4A3, GLI4, GSDMD, LOC100310756, GFUS, SACK1H, IQANK1, MIR4664, ZNF251, ZNF34, DOCK8, AL158832.1, AK3, AL353151.2, PDCD1LG2, UHRF2,
SNAPC3, AL391834.1, DMRTA1, CAAP1, FANCG, STOML2, RUSC2, LOC101926948, ZBTB5, CARNMT1, GNAQ, IDNK, UBQLN1, UBQLN1-AS1, AGTPBP1, ENSG00000237747, FAM120A, FAM120AOS, AL807757.2, ERCC6L2-AS1, ERCC6L2, STX17, ENSG00000255145, FKTN, FKTN-AS1,
DNAJC25, DNAJC25-GNG10, LRRC37A5P, PTBP3, PRPF4, CDC26, ENSG00000230284, TNFSF8, DELEC1, TRIM32, ASTN2, NDUFA8, MORN5, ZBTB6, ZBTB26, PSMB7, RALGPS1, SLC2A8, ZNF79, SLC25A25, NAIF1, AL360268.1, TRUB2, COQ4, SLC27A4,
SET, ENSG00000234705, CRAT, PTPA, LOC124900275, GPR107, ENSG00000289226, SETX, REXO4, RNU6ATAC, UBAC1, SEC16A, RABL6, UAP1L1, NELFB, P2RY8, CD99P1, MIR6089, LINC03112, OFD1, TRAPPC2, MOSPD2, FANCB, BCLAF3, EIF2S3,
ENSG00000289472, POLA1, ENSG00000288856, UXT, UXT-AS1, EBP, ENSG00000286268, RBM3, AC115618.1, WAS, AC231533.1, TFE3, WDR45, CCNB3, IQSEC2, HSD17B10, VCF2, SPIN2B, AL022157.1, SNX12, CXCR3, RPL39, RNF113A, NDUFA1, PABIR3,
LINC00892, MTM1, MTMR1, PNMA5, DNASE1L1, TAFAZZIN, UBL4A, IKBKG, VAMP7, IL9R, RPS4Y1, AC006040.1, LINC00278, ENSG00000233070, TXLNGY, BCORP1, LOC105377225
